Gene list: GOBP_NEGATIVE_REGULATION_OF_TRANSPORT
Species: Mus musculus
Database: MSigDB 2026.2.Mm, GO biological process
Description: negative regulation of transport
Exact source: GO:0051051

Members (530):
Slc30a1, Lrrtm2, Sh2b2, Igfbp3, Rgs9, Cabp1, Htr1a, Hcrt, Apoc2, Htr1b, Edn1, Hadh, Il1rn, Siglece, Rubcn, Rab7, Pkig, Ahi1, Pde1c, Sirpb1c, Snx33, Ppp3cb, Pacsin3, Gnaq, Pfkl,
Apoc1, Grk6, Calm1, Mctp1, Map4k4, Acvr1c, Rhoq, Hsd3b3, Tnfrsf1a, Cd300a, Mcub, Ptgs2, Mtnr1a, Rbm10, Ifnb1, Myc, Npvf, Usp2, Slc26a5, Itgb3, Ostn, Drd3, Fcgr2b, Anxa5, Acsl4,
Ubqln2, Cd74, Lgals3, B2m, Fermt1, Rangap1, Lep, Rgs2, Tnfrsf1b, Ins1, Gsto1, Mup5, Rabgef1, Icam1, Eny2, Sumo1, Madd, Rab33b, Tnf, Dysf, Cryab, Fabp5, Arhgap8, Pkdcc, Crhr2,
Ptger3, Cttnbp2nl, Ccr2, Pln, Nr1h3, Lrsam1, Cry2, Pip4p2, Nedd4, Gpr35, Kalrn, P2ry1, Drd2, Lgals9, Atg7, Thbs1, Inpp5k, Tgs1, Calm3, Lif, Epha5, Crh, Nos3, Srebf2, Srcin1,
Anxa2, Sirpb1a, Mtmr4, Hmox1, Srrm3, Mtmr2, Pxk, Ceacam1, Ywhab, Mdfic, Ubac2, Vps4b, Txn1, Kel, Stxbp5l, Wnk3, Gpm6b, Rab11fip3, Ankrd13b, Ahr, Cyp51, Htr2a, Vdr, Best3, Ndufaf2,
Drd4, Noc4l, Ggcx, Edn3, Npff, Sirpb1b, Adcyap1, Myo5a, Bard1, Septin5, Apoe, Inha, Erln, Nos1, Snx27, Pyy, Rem1, Atp9a, Rab11fip5, Pde4c, Erp29, Trh, Hk1, Stx1b, Rack1,
Wnk2, Cd84, Slc15a1, Nmu, Necab2, Casq2, Fcrl5, Ptpn11, Cryaa, Prkg2, Lrpap1, Lmbrd1, Ankrd27, Osr1, Spink1, Ei24, Map1b, Sar1a, Pkd2, Ace, Htr7, Prtn3, Vip, Vamp3, Coro1a,
Pde8b, Prkg1, Cd200, Tgfb1, Ywhaq, Gpr39, Nup153, Mmp9, Ube2j1, Aldh7a1, Mtor, Cav3, Pkia, Insig1, Atg5, Cnr1, Apod, Mapk3, Kcnj6, Ppp3r2, Hes1, Spx, Crbn, Map3k7, Pim3,
Cyp4f15, Cacna1f, Kcnb1, Sfrp4, Rab23, Atp1a2, Prkca, Rhbdf1, Jagn1, Edn2, Ucp2, Snph, Adra2c, Cldn3, Neo1, Fam3d, Epha3, Cbarp, Cry1, Ndfip1, Mup11, Hc, Atp5pf, Nherf1, Ranbp2,
Atg3, Ppm1f, Ctnnd1, Tifab, Pla2g10, Cyfip1, Fgf12, Ywhae, Foxf1, Crhbp, Adora1, Cacnb3, Pcsk9, Sirt1, Ucn, Kcne2, Trdn, Gnai2, Itgav, Csprs, Cd36, Tpr, Hnf4a, Grm7, Neurog1,
Srebf1, Adtrp, Syt1, Psmd9, Il11, Fam76b, Zfas1, Tgfb2, Wwp2, Ankrd13a, Hdac3, Gbp4, Akap1, Stxbp3, Insr, Ppp3cc, Ptger1, Abat, Ubqln1, Kcnh2, Abca7, Pacsin2, Chp1, Nfkbia, Park7,
Rgs4, Vdac1, Hamp, Vamp8, Rab11fip1, Slc43a1, Ghsr, Fxyd2, Ankrd13d, Syt4, Cers1, Tmbim6, Lyplal1, Hrh2, Stk39, Apoc3, Sestd1, Tbc1d1, Akt2, Nckap1l, Arfip1, Pawr, Il1b, Midn, Calm2,
Rin3, Hdac1, Oprl1, Nf1, Ptger4, Agtr2, Sh3gl3, Abca2, Erlec1, Hbp1, Hrh3, Ptger2, Pik3c2a, Akt1, Yrdc, Snca, Yod1, Unc119, Pid1, Dph3, Wdr54, Ptpmt1, Kcnq1, Abhd17a, Appl1,
Wdr41, Kcne1, Stc1, Mapt, Ndfip2, P2ry12, Adra2a, Ptgs1, Agrn, Nmur1, Arhgap1, Fbxo11, Bin1, Oaz1, Npy2r, Nedd4l, Cnih2, Akap5, Adipoq, Prkn, Hrc, Cd47, Il1rapl1, Ppp1r9a, Tlr9,
Lrrtm1, Rest, Egf, Gsk3a, Rsad2, Mup1, Asic1, Lypla1, Il6, Irs1, Camk2d, Oaz3, Prkce, Irs2, Eppin, Anxa1, Kcnab1, Nmb, Svip, Npy5r, Iscu, Mup2, Wnk1, Cartpt, Ntsr1,
Appl2, Crhr1, Cab39, Prkcb, Grk2, Npy1r, Hmgcr, Sergef, Picalm, Hsd3b6, Npsr1, Klf7, Foxo1, Ppp3ca, C9orf72, Dlg4, Prom2, Rpl36, Fis1, Ada, Ank3, Neu3, Maob, Pparg, Chga,
Rap1a, Htr6, Esr1, Nrg1, Vsnl1, Ddx39a, Smcr8, Tsc2, Irak1, Pten, Arl6ip5, Scamp5, Pnkd, Derl2, Il12b, Plscr1, Nucb2, Ubr3, Mtnr1b, Apoa2, Pde3b, Cdk5, Derl3, Ube2g2, F2r,
Mup3, Gck, Trat1, Hsd3b2, Kcna5, Tacr2, Bcr, Trim9, Fgf23, Gja1, Braf, Os9, Uts2, Idua, Hamp2, Actn2, Sftpd, Kcnj11, Ghrl, Pou5f1, Il12a, Atf4, Cnn2, Fmr1, Tff2,
Plcb4, Calca, Trpv1, Kcne5, Mrln, Ucn2, Sdcbp, Csk, Il13ra2, Abcc8, Gopc, Sirpa, Atxn2, Wnk4, Enpp1, Sirt6, Inhbb, Gnao1, Tbc1d4, Shh, Snx3, Ffar4, Pea15a, Slc18a1, Frmd4a,
Sp100, Prrt2, Erbb3, Sytl4, Snx12, Rptor, Oprk1, Sirt4, Ins2, Slc43a2, Kcne3, Vps35, Abr, Osm, Idh2, Notch1, Gnaz, Ppp3r1, Atp7a, Ptprm, Ccn3, Tspo, Angpt1, Cd300lf, Entpd1,
Ptk2b, Ufm1, Fkbp1b, Commd1, Tcp11, Mup4, Spi1, Bcl2, Epo, Rhbdf2, Tlr2, Grb10, Oaz2, Kcnrg, Slc18a2, Cav1, Serpine2, Sct, Pacsin1, Gabbr1, Arln, Hmgb1, Kcnk9, Oprm1, Gnai1,
Sln, Nr1h2, Rap1b, Upk3b, Syt11
